GO term: response to furfural
Species: Saccharomyces cerevisiae S288C
Database: Gene Ontology annotations
Description: Any process that results in a change in state or activity of a cell or an organism (in terms of movement, secretion, enzyme production, gene expression, etc.) as a result of a furfural stimulus.
Identifier: GO:1901426
Parent terms: is a response to oxygen-containing compound
Aspect: biological process
Evidence codes: IMP mutant phenotype

Genes annotated directly (4):
- YDR541C (carbonyl reductase (NADPH-dependent)): involved in, IMP PMID:25656103
- YGL039W (carbonyl reductase (NADPH-dependent)): involved in, IMP PMID:25656103
- YKL107W (putative short-chain dehydrogenase/reductase): involved in, IMP PMID:31115629
- YNL134C (uncharacterized protein): involved in, IMP PMID:25656244
